ossification of the posterior longitudinal ligament of spine
Mus musculus, Alliance of Genome Resources disease annotations

A connective tissue disease characterized by ectopic ossification of the posterior longitudinal spinal ligament resulting in spinal cord compression, myelopathy and hyperreflexia.

Identifier: DOID:0060887
Synonyms: OPLL
Parent terms: is a Ossification of Posterior Longitudinal Ligament
Evidence codes: IEA electronic annotation; TAS traceable author statement

Associated genes (2):
- Enpp1 (ectonucleotide pyrophosphatase/phosphodiesterase 1): implicated, TAS (Enpp1<ttw>) PMID:9662402; TAS (Enpp1<ttw>) PMID:9359030; TAS (Enpp1<ttw-Ham>) PMID:24770645 | implicated via orthology, IEA based on ENPP1 (Hsa)
- Bmp4 (bone morphogenetic protein 4): implicated via orthology, IEA based on BMP4 (Hsa)
